Organism: Homo sapiens
Source: Harmonizome dataset GO Biological Process Annotations 2025
Set type: biological process
Association: gene-biological process associations from curated gene annotations
Measurement: association by literature curation

Genes (17):
- CYP27B1 (cytochrome P450 family 27 subfamily B member 1)
- ETV4 (ETS variant transcription factor 4)
- FOXC1 (forkhead box C1)
- IL20 (interleukin 20)
- MACROH2A1 (macroH2A.1 histone)
- MACROH2A2 (macroH2A.2 histone)
- MBD4 (methyl-CpG binding domain 4, DNA glycosylase)
- NCOA3 (nuclear receptor coactivator 3)
- NME2 (NME/NM23 nucleoside diphosphate kinase 2)
- NUMA1 (nuclear mitotic apparatus protein 1)
- PKP1 (plakophilin 1)
- PLAAT4 (phospholipase A and acyltransferase 4)
- PRKCH (protein kinase C eta)
- SPRR5 (small proline rich protein 5)
- TRIM16 (tripartite motif containing 16)
- VDR (vitamin D receptor)
- ZBED2 (zinc finger BED-type containing 2)

Gene set: positive regulation of keratinocyte differentiation
Any process that activates or increases the frequency, rate or extent of keratinocyte differentiation. (Gene Ontology, GO_0045618)
Link: http://amigo.geneontology.org/amigo/term/GO:0045618
